Organism: Dictyostelium discoideum
Source: Gene Ontology annotations
Aspect: molecular function
Evidence codes: IDA direct assay

Genes annotated directly (1):
- DDB_G0293866 (hypothetical protein): enables, IDA PMID:27587838

GO term: poly-ADP-D-ribose binding
Binding to polymeric ADP-D-ribose, a polymer that is composed of poly-ADP-D-ribose units linked through 1,2-glycosidic bonds at the ribose ring.
Identifier: GO:0072572
Synonyms: pADPr binding
Parent terms: is a carbohydrate derivative binding
